Pathway: cerebrotendinous xanthomatosis pathway
Species: Rattus norvegicus
Database: Rat Genome Database Pathway Ontology annotations
Description: The cerebrotendinous type of xanthomatosis is caused by mutation in the CYP27A1 gene - a sterol hydrolase involved in the oxidation of side chain sterol intermediates. It affects many tissues, predominantly the brain and lungs.
Identifier: PW:0001475
Synonyms: cerebrotendinous xanthomatosis disease pathway
Parent terms: is a xanthomatosis pathway; is a inborn error of lipid metabolism pathway
Evidence codes: ISO sequence orthology

Genes annotated directly: ISO from SMPDB (17):
- Acox2 (acyl-CoA oxidase 2)
- Akr1c1 (aldo-keto reductase family 1, member C1)
- Akr1d1 (aldo-keto reductase family 1, member D1)
- Amacr (alpha-methylacyl-CoA racemase)
- Baat (bile acid CoA:amino acid N-acyltransferase)
- Ch25h (cholesterol 25-hydroxylase)
- Cyp27a1 (cytochrome P450, family 27, subfamily a, polypeptide 1)
- Cyp39a1 (cytochrome P450, family 39, subfamily a, polypeptide 1)
- Cyp46a1 (cytochrome P450, family 46, subfamily a, polypeptide 1)
- Cyp7a1 (cytochrome P450 family 7 subfamily A member 1)
- Cyp7b1 (cytochrome P450 family 7 subfamily B member 1)
- Cyp8b1 (cytochrome P450 family 8 subfamily B member 1)
- Hsd17b4 (hydroxysteroid (17-beta) dehydrogenase 4)
- Hsd3b7 (hydroxy-delta-5-steroid dehydrogenase, 3 beta- and steroid delta-isomerase 7)
- Lipa (lipase A, lysosomal acid type)
- Scp2 (sterol carrier protein 2)
- Slc27a5 (solute carrier family 27 member 5)
